# KEGG_MEDICUS_REFERENCE_INDUCTION_OF_THE_PTGS2

Organism: Homo sapiens
Source: MSigDB 2026.2.Hs, KEGG MEDICUS pathways

Pathway Definition from KEGG: THBS1 -> CD36 -> MEK -> ERK => PTGS2. Induction of the PTGS2. Pathway ID: N01772. Pathway type: Reference. Pathway class: nt06535 Efferocytosis.

Members (7):
CD36 MAP2K1 MAP2K2 MAPK1 MAPK3 PTGS2 THBS1

Exact source: N01772
